Organism: Homo sapiens
Source: GeneSigDB
Tissue: Lymphoma
Study organism: Human
Platform: Custom cDNA Array
Source paper: PMID 12472567, Table41

Genes (12):
FCER2, BCL2, TNFSF4, CR2, IL1B, CD58, CD70, NFATC1, PIM1, PTPRC, TOP1, MYC

Signature: Lymphoma_Zhu02_12genes
Table IV. Genes found to be differentially deregulated in common and blastoid variant MCL. *Identified by regression analysis as differentially deregulated  but not by the naive Bayes? classifier.
